MAPROTILINE
Homo sapiens, Harmonizome dataset DGIdb Drug Targets 2026

Link: https://dgidb.org/results?searchType=drug&searchTerms=MAPROTILINE
Set type: drug
Association: protein-drug associations by data aggregation and curation
Measurement: association by data aggregation

Genes (11):
TRPM3, SLC6A2, TSHR, MTOR, DRD1, CYP2C9, ATXN2, CYP1A2, CYP2D6, TP53, CYP3A4
